MP_ABNORMAL_CRANIOFACIAL_SUTURE_MORPHOLOGY
Mus musculus, MSigDB 2026.2.Mm, Mammalian Phenotype Ontology

any structural anomaly of any of the dense, fibrous connective tissue joints between cranial and/or facial bones

Exact source: MP:0030229

Members (73):
Alkbh1, Amer1, Ankrd11, Ano6, Antxr1, Anxa1, Arl6, Atf4, Atr, Axin2, Bmper, Bnc2, Casp3, Crebbp, Csgalnact1, Ctsk, Dlx5, Dnmt3b, E330023G01Rik, Ednra, Ehmt1, Fgf18, Fgfr1, Fgfr2, Fgfr3,
Frem1, Gdf6, Gli3, Gsk3a, Gtf2ird1, Hspg2, Hyal2, Hydin, Ibsp, Ift88, Itgb1bp1, Kat6b, Lmna, Lmnb1, Lmx1b, Mbtd1, Med13l, Mks1, Mmp14, Mmp2, Mn1, Msx1, Nfix, Phex, Pmm2,
Prkra, Psen1, Ptch1, Rps6ka3, Runx2, Sh3pxd2b, Sik3, Socs7, Sox11, Sp3, Spry2, Suco, Tbx1, Tfpi, Tgfb2, Thra, Thrb, Tmco1, Tmem53, Tnfsf11, Vegfa, Wnt9a, Zmpste24
